# rxralpha

Organism: Homo sapiens
Source: Harmonizome dataset GeneRIF Biological Term Annotations
Set type: biological term
Association: gene-biological term associations from literature-supported statements describing functions of genes
Measurement: association by literature curation

Genes (43):
PLAU RXRG SOX3 PRKAR1A RFC3 NCOA1 PLAC1 ADIPOQ MED1 FOS RARA APOC2 RARB HSPA9 RELA HNF4A TH NR1H2 PPARA MAX MIR128-2 NR4A2 STAT1 NCOA2 AKT1
KRAS KAT2B THRB RXRA PRKCA PPARG NFE2L2 JUN IGFBP3 VDR PLD1 NR1H3 IGFBP6 NR4A1 ABCA1 SENP6 ABCG1 NR1I2
